Kinase: ARAF (A-Raf proto-oncogene, serine/threonine kinase)
Species: Homo sapiens
Database: KEA3, HIPPIE library
Content: binding partners from HIPPIE

Interacting proteins (121):
IRF7, HSD17B8, IRAK2, YWHAG, TECR, AGTRAP, PIK3CA, TIRAP, TESK1, HSP90AB1, PRKCG, DPM1, GNA12, RAB3IP, FGFR4, EEF2, TIMM44, YWHAB, RGS12, AIFM1, HERC2, BECN1, CCDC22, RABGGTB, ATP5MK,
EFEMP1, KLHL12, RPL39, MAP2K5, PDGFRB, MAP2K2, SDF4, YWHAH, RCN1, CDK9, CDKN2B, CCND2, DNAJA1, MAP2K3, RRAS2, NELFCD, DNAJA2, CBY1, PRPF6, RAF1, ASS1, HSP90B1, RIPK4, YWHAZ, NUDT14,
UBXN6, TUBA4A, TUBB6, FBXO6, AKT1, CDC37, TRIM28, MYO18A, TP53, EMD, HIPK4, CSN3, MRAS, GLIS2, RRAS, ACTA1, P4HA2, MLH1, SFN, DIDO1, JAK3, ATP5F1B, STUB1, ARAF, TSC1,
MYC, BRAF, RCN2, DDX5, RPL37, YWHAQ, CMC2, ILK, HSPB1, LRRC59, BAD, TCP1, STK11, RASSF1, TIMM50, TCOF1, PBK, PPP6C, CDK6, E2F6, CPS1, FAF2, CHD6, EPHA2, PIK3R1,
SLC25A22, KIFBP, CALU, EGLN3, SOCS6, BAG2, CDK4, SLC25A1, PKM, MAP2K1, LATS2, XPO1, TUBA1A, PRKCH, WNK1, CTNNA1, HSP90AA1, NF2, FKBP5, P4HB, KRAS
